Pomoxis nigromaculatus: curated Gene Ontology annotations
Source: UniProt-GOA
Evidence codes: ISS sequence or structural similarity

cytochrome-c oxidase activity (molecular function, GO:0004129)
- mt-co1 (Cytochrome c oxidase subunit 1): enables, ISS

mitochondrial inner membrane (cellular component, GO:0005743)
- mt-cyb (Cytochrome b): located in, ISS
- mt-co1: located in, ISS

respiratory chain complex IV (cellular component, GO:0045277)
- mt-co1: part of, ISS
